Organism: Canis lupus familiaris
Source: Gene Ontology annotations
Aspect: biological process
Evidence codes: IBA biological aspect of ancestor; IEA electronic annotation

Genes annotated directly (2):
- RAD1 (RAD1 checkpoint DNA exonuclease): involved in, IEA; IBA
- RHNO1 (RAD9-HUS1-RAD1 interacting nuclear orphan 1): involved in, IEA; IBA

Genes annotated directly: involved in, IBA; IEA (5):
ATM ATR DOT1L TP53BP1 USP28

Genes annotated directly: involved in, IEA (17):
- ATRIP (ATR interacting protein)
- CDC5L (cell division cycle 5 like)
- CHEK1 (checkpoint kinase 1)
- CLOCK (clock circadian regulator)
- CLSPN (claspin)
- DONSON (DNA replication fork stabilization factor DONSON)
- DTX3L (deltex E3 ubiquitin ligase 3L)
- E2F1 (E2F transcription factor 1)
- H2AX (H2A.X variant histone)
- HINFP (histone H4 transcription factor)
- HUS1 (HUS1 checkpoint clamp component)
- INTS7 (integrator complex subunit 7)
- LOC119877459 (checkpoint protein HUS1)
- MAP3K20 (mitogen-activated protein kinase kinase kinase 20)
- RAD17 (RAD17 checkpoint clamp loader component)
- RAD9A (RAD9 checkpoint clamp component A)
- TOPBP1 (DNA topoisomerase II binding protein 1)

Further genes annotated to more specific terms (37):
A0A8I3P6F9, ABRAXAS1, ATF2, BABAM1, BABAM2, BLM, BRCA1, BRSK1, CCND1, CDC7, CDK1, CDK5RAP3, CHEK2, DTL, EME1, FANCD2, FOXN3, FUNDC2, IER3, LOC610150, MRE11, MRNIP, MUS81, NBN, NEK11,
NOP53, PLK1, PRKDC, RFWD3, RINT1, SDE2, TAOK2, TICRR, TIPIN, TSNAX, UIMC1, ZNF830

GO term: DNA damage checkpoint signaling
A signal transduction process that contributes to a DNA damage checkpoint.
Identifier: GO:0000077
Synonyms: DNA damage checkpoint; signal transduction involved in DNA damage checkpoint
Parent terms: is a DNA integrity checkpoint signaling; is a signal transduction in response to DNA damage
Child terms with annotated genes: mitotic DNA damage checkpoint signaling (45)
